ETISULERGINE
Homo sapiens, Probes & Drugs

Targets (22):
- ADRA1A (adrenoceptor alpha 1A): biochemical pActivity 5.48
- ADRA1B (adrenoceptor alpha 1B): biochemical pActivity 5.48
- ADRA1D (adrenoceptor alpha 1D): biochemical pActivity 5.48
- ADRA2A (adrenoceptor alpha 2A): biochemical pActivity 6.32
- ADRA2B (adrenoceptor alpha 2B): biochemical pActivity 6.32
- ADRA2C (adrenoceptor alpha 2C): biochemical pActivity 6.32
- DRD1 (dopamine receptor D1): biochemical pActivity 7.26
- DRD2 (dopamine receptor D2): biochemical pActivity 7.26
- HTR1A (5-hydroxytryptamine receptor 1A): biochemical pActivity 7.58
- HTR1B (5-hydroxytryptamine receptor 1B): biochemical pActivity 7.58
- HTR1D (5-hydroxytryptamine receptor 1D): biochemical pActivity 7.58
- HTR1F (5-hydroxytryptamine receptor 1F): biochemical pActivity 7.58
- HTR2A (5-hydroxytryptamine receptor 2A): biochemical pActivity 7.58
- HTR2B (5-hydroxytryptamine receptor 2B): biochemical pActivity 7.58
- HTR2C (5-hydroxytryptamine receptor 2C): biochemical pActivity 7.58
- HTR3A (5-hydroxytryptamine receptor 3A): biochemical pActivity 7.58
- HTR3B (5-hydroxytryptamine receptor 3B): biochemical pActivity 7.58
- HTR4 (5-hydroxytryptamine receptor 4): biochemical pActivity 7.58
- HTR5A (5-hydroxytryptamine receptor 5A): biochemical pActivity 7.58
- HTR5BP (5-hydroxytryptamine receptor 5B, pseudogene): biochemical pActivity 7.58
- HTR6 (5-hydroxytryptamine receptor 6): biochemical pActivity 7.58
- HTR7 (5-hydroxytryptamine receptor 7): biochemical pActivity 7.58
